Organism: Homo sapiens
Source: miEAA, NPInter mature

microRNAs (2):
hsa-miR-127-5p, hsa-miR-345-5p

microRNA set: C9orf142
